negative regulation of oocyte development (GO:0060283)
Caenorhabditis elegans, WormEnrichr library GO Biological Process AutoRIF Predicted zscore

Set type: genes predicted for the term from their co-expression with genes already linked to it

Genes (200):
aap-1, abi-1, acs-13, aka-1, ani-2, asps-1, C08F8.3, C16C8.12, C27C12.3, C27D9.1, C27F2.7, C32D5.10, C49F5.6, C50B6.3, C50E3.5, cbd-1, cdc-48.1, cec-10, ced-3, cey-2, cey-3, cgh-1, chs-1, clk-2, cpb-3,
cpg-1, cpg-4, cye-1, cyp-31A2, cyp-31A3, cyp-31A5, D1044.6, daf-18, deps-1, dgtr-1, dna-2, duo-1, duo-3, egg-1, egg-2, egg-3, egg-4, egg-6, elli-1, ent-5, F02E8.4, F19B10.5, F23D12.2, F26G1.1, F31F6.1,
F31F6.2, F31F6.3, F33G12.3, F45F2.10, F52C6.3, F54D11.3, F54E12.2, F55A12.5, F56C9.6, gfat-2, gla-3, gld-3, gldi-5, glh-2, gln-5, glp-1, gls-1, gon-14, gsox-1, gyg-2, H04D03.2, H05L14.2, H31G24.3, him-1, hop-1,
hpo-40, hrde-1, hrpk-2, hxk-1, ima-1, ima-2, ints-2, K05C4.4, K09D9.12, K09E3.7, K11H3.4, K11H3.8, K12D12.5, kca-1, kin-4, klc-1, klp-19, lat-1, lex-1, lotr-1, marc-3, meg-1, memi-1, memi-2, memi-3,
mex-1, mex-5, mex-6, mip-1, mip-2, mre-11, mrp-4, msh-6, mut-7, nefr-1, nemp-1, nfx-1, nmy-2, nos-1, npp-14, npp-9, ntl-2.2, oma-2, oops-1, orc-1, par-3, parp-1, perm-1, pgap-1, picc-1,
plk-3, pold-1, polq-1, ptc-1, ptr-2, puf-11, puf-3, puf-5, puf-6, puf-7, puf-8, pup-2, R04D3.3, R06C7.2, R10H10.7, R119.1, rad-54.L, rcor-1, rde-3, rev-3, rga-3, rme-2, rmh-1, rnp-8, rrf-3,
rskn-1, rtel-1, sel-5, sep-1, set-14, sin-3, smc-6, snpc-1.2, spn-4, sqv-1, sqv-5, srgp-1, sumv-1, sun-1, syp-5, T01C3.3, T07C4.3, T11G6.5, T13F2.6, T21B10.3, T22D1.5, T24D1.3, tbc-2, tbcd-1, tdc-1,
ubxn-6, usip-1, usp-48, vha-7, W06B4.1, wago-1, wdr-20, wdr-5.3, wee-1.3, wrn-1, xnd-1, xpf-1, Y43E12A.3, Y53C12A.11, Y59A8B.21, zif-1, zim-3, zipt-7.1, ZK809.5, ZK973.1, ztf-1, ztf-20, zwl-1, zyg-11, zyg-9
